# negative regulation of CD4-positive, alpha-beta T cell proliferation

Organism: Bos taurus
Source: Gene Ontology annotations
Aspect: biological process
Evidence codes: IBA biological aspect of ancestor; IEA electronic annotation

Any process that stops, prevents or reduces the frequency, rate or extent of CD4-positive, alpha-beta T cell proliferation.

Genes annotated directly (1):
- LGALS9 (galectin 9): involved in, IBA

Genes annotated directly: involved in, IEA (4):
- TWSG1 (twisted gastrulation BMP signaling modulator 1)
- ARG2 (arginase 2)
- VSIR (V-set immunoregulatory receptor)
- CD274 (CD274 molecule)

Identifier: GO:2000562
Parent terms: is a negative regulation of alpha-beta T cell proliferation; is a negative regulation of CD4-positive, alpha-beta T cell activation; is a regulation of CD4-positive, alpha-beta T cell proliferation
Regulates: negatively regulates CD4-positive, alpha-beta T cell proliferation
